Set: regulation of protein ubiquitination
Species: Homo sapiens
Database: Harmonizome dataset GO Biological Process Annotations 2015
Description: Any process that modulates the frequency, rate or extent of the addition of ubiquitin groups to a protein. (Gene Ontology, GO_0031396)
Link: http://amigo.geneontology.org/amigo/term/GO:0031396
Set type: biological process

Genes (211):
UBC RNF111 PRKCG RNF40 FBXW7 CDC16 PSMC6 FBXO5 FBXO22 PSME4 TRAF6 CHP1 TRIM39 PSMA1 AIMP2 PSME1 SASH1 VPS28 PSMD5 BAG5 PSMB3 WFS1 SVBP ABL1 FANCI
LIMK1 TRIM67 ARRB2 PSMC3 TBC1D7 ARRB1 NXN CDK5 PRICKLE1 ANAPC5 SPHK1 DAXX PSMD7 CCNB1 ATG5 UBE2N CDK9 BCL10 ANGPT1 HSPA5 GLMN PSMC4 BTRC PTEN UBA52
CDK5RAP3 OGT FKBP1A PSMA8 PSMC2 PSMB7 BIRC3 HERPUD1 RASD2 ARRDC3 ZER1 PSMD10 PSMB10 PARP10 RNF139 USP4 PSMB9 CCDC22 NSMCE3 NLRC3 ANAPC1 PRMT3 PSMD13 PSMA7 UFL1
PER2 UBE2D1 DNAJA1 RNF20 MAPK15 TSPYL5 PSMD1 PSMD2 PSEN1 UBE2L3 ADRB2 PTK2 CDC20 LRRK2 PTK2B PSMA6 PSME3 TNFAIP3 SIAH2 NHLRC1 UBE2C WDR48 UBB SEPTIN4 RASSF5
PSMB11 PRKN ARRDC4 PSMB4 AXIN1 CLU PSMD8 PSMD11 ANAPC10 MAD2L1 SKP1 GTPBP4 PSMC1 CAV1 N4BP1 FEM1B PSME2 PSMB6 MALT1 PLK1 STUB1 PARK7 PSMA3 PSMA2 PSMD9
BIRC2 TGFBR1 SUMO3 NDFIP1 PINK1 UBE3A SENP2 UBE2S PDCL3 PSMD12 PSMD3 CDC14B TRIP12 PIN1 BUB1B TRIB3 RPS27A ANAPC2 SUFU MAPK9 RCHY1 PELI3 SPRTN FGFR3 MAGEC2
CDK2 CDC23 UBR5 PELI1 PSMC5 WNT1 UBXN1 CDC27 UBQLN1 XIAP FEM1A UBXN2A RIPK2 SMURF1 RNF180 PSMB5 OTUB1 COMMD1 SPOPL ATG7 DISC1 PML CRY1 HFE CDC26
PSMD6 ANAPC11 PSMD14 CUL1 TOPORS SMAD7 USP44 ANAPC7 PSMB8 BUB3 STRA13 ISG15 AVPR2 MTA1 PSMD4 FZR1 PSMF1 PSMA5 SOX4 PSMB1 MAD2L2 GCLC FBXO2 PSMA4 PSMB2
HSPBP1 CDK1 ANAPC4 CAV3 NDFIP2 EGF BRCA1 UBE2E1 CTR9 TICAM1 PAXIP1
